Kinase: ERBB4 (erb-b2 receptor tyrosine kinase 4)
Species: Homo sapiens
Database: KEA3, PhosphoSitePlus 2021 library
Content: substrates from PhosphoSitePlus

Substrates (1):
- ERBB4 (erb-b2 receptor tyrosine kinase 4)
